Organism: Homo sapiens
Source: singleCellBase
Tissue: Epithelium

Markers, PMID 32937591 (2):
SOX9, GPX3

Cell type: Bowman gland, Epithelium
Papers: Non-neuronal expression of SARS-CoV-2 entry genes in the olfactory system suggests mechanisms underlying COVID-19-associated anosmia
